# rRNA metabolic process

Organism: Homo sapiens
Source: Gene Ontology annotations
Aspect: biological process
Evidence codes: IEA electronic annotation; IMP mutant phenotype; NAS non-traceable author statement; TAS traceable author statement

The chemical reactions and pathways involving rRNA, ribosomal RNA, a structural constituent of ribosomes.

Genes annotated directly (5):
- NAT10 (N-acetyltransferase 10): involved in, IEA
- HEATR1 (HEAT repeat containing 1): acts upstream of, IMP PMID:38225354
- NIFK (nucleolar protein interacting with the FHA domain of MKI67): involved in, NAS PMID:11342549
- MAPT (microtubule associated protein tau): involved in, TAS PMID:28386764
- MYC (MYC proto-oncogene, bHLH transcription factor): acts upstream of, IMP PMID:38225354

Further genes annotated to more specific terms (243):
AATF, ABT1, ANG, BMS1, BOP1, BRF1, BRIX1, BUD23, BYSL, C1D, CAVIN1, DCAF13, DDX10, DDX18, DDX27, DDX47, DDX49, DDX52, DDX54, DDX55, DEDD2, DHX37, DIMT1, DIS3, DIS3L,
DKC1, DNTTIP2, DROSHA, EBNA1BP2, EIF6, EMG1, ERI1, ERI2, ERI3, ERN2, ESF1, EXOSC1, EXOSC10, EXOSC2, EXOSC3, EXOSC4, EXOSC5, EXOSC6, EXOSC7, EXOSC8, EXOSC9, FBL, FBLL1, FCF1, FDXACB1,
FSAF1, FTSJ3, GAR1, GEMIN4, GTF3A, GTF3C1, GTF3C2, GTF3C3, GTF3C4, GTF3C5, GTF3C6, IMP3, IMP4, KRI1, KRR1, LAS1L, LSM6, LYAR, MAK16, MARS1, MDN1, METTL15, METTL15P1, METTL25B, METTL5,
MPHOSPH10, MPHOSPH6, MRM1, MRM2, MRM3, MRTO4, MTERF4, MTREX, MYG1, NAF1, NGDN, NHP2, NOB1, NOC4L, NOL10, NOL11, NOL6, NOL7, NOL8, NOL9, NOLC1, NOP10, NOP14, NOP2, NOP53,
NOP56, NOP58, NOP9, NSA2, NSUN2, NSUN4, NSUN5, NSUN6, NVL, PAK1IP1, PDCD11, PELP1, PES1, PIH1D1, PIH1D2, PIN4, PNO1, POLR1A, POLR1B, POLR1C, POLR1D, POLR1E, POLR1F, POLR1G, POLR1H,
POLR2E, POLR2F, POLR2H, POLR2K, POLR2L, POP1, POP4, PPAN, PRKDC, PWP1, PWP2, RBFA, RBM34, RCL1, REXO1, REXO1L1P, REXO4, REXO5, RIOK1, RIOK2, RIOK3, RMRP, RNASEL, RNF10, RPF1,
RPF2, RPL11, RPL14, RPL26, RPL27, RPL35, RPL35A, RPL37, RPL5, RPL7, RPL7A, RPL7L1, RPP40, RPS13, RPS14, RPS15, RPS16, RPS17, RPS19, RPS21, RPS24, RPS25, RPS27, RPS27L, RPS28,
RPS6, RPS7, RPUSD1, RPUSD2, RPUSD3, RPUSD4, RRP1, RRP15, RRP1B, RRP36, RRP7A, RRP7BP, RRP9, RRS1, SART1, SBDS, SDE2, SENP3, SIRT7, SLFN12, SLFN12L, SLFN13, SLFN14, SLFN5, SLX9,
SNU13, SPIN1, SPOUT1, SRFBP1, TAF1B, TBL3, TCOF1, TEX10, TFB1M, TFB2M, TOP1, TRIR, TRMT112, TSR1, TSR2, TSR3, URB1, UTP11, UTP14A, UTP14C, UTP15, UTP18, UTP20, UTP23, UTP25,
UTP3, UTP4, UTP6, WDR12, WDR18, WDR3, WDR36, WDR43, WDR46, WDR55, WDR74, WDR75, XRN1, XRN2, YBEY, ZCCHC4, ZNHIT3, ZNHIT6

Identifier: GO:0016072
Synonyms: rRNA metabolism
Parent terms: is a RNA metabolic process
Child terms with annotated genes: rRNA processing (204); rRNA transcription (30); rRNA catabolic process (19)
